# cholestenol delta-isomerase activity

Organism: Rattus norvegicus
Source: Gene Ontology annotations
Aspect: molecular function
Evidence codes: IEA electronic annotation; ISO sequence orthology; ISS sequence or structural similarity

Catalysis of the reaction: 5-alpha-cholest-7-en-3-beta-ol = 5-alpha-cholest-8-en-3-beta-ol.

Genes annotated directly (2):
- Ebp (EBP, cholestenol delta-isomerase): enables, IEA; ISS; ISO
- Ebpl (EBP like): enables, IEA

Identifier: GO:0047750
Synonyms: cholestenol D-isomerase activity
Parent terms: is a intramolecular oxidoreductase activity, transposing C=C bonds
